EMCN
Homo sapiens, miEAA, miRTarBase mature

microRNAs (54):
- hsa-miR-597-5p
- hsa-miR-592
- hsa-miR-6861-5p
- hsa-miR-6809-3p
- hsa-miR-4768-5p
- hsa-miR-6736-3p
- hsa-miR-942-5p
- hsa-miR-4659a-3p
- hsa-miR-6864-3p
- hsa-miR-6873-3p
- hsa-miR-3672
- hsa-miR-924
- hsa-miR-7111-3p
- hsa-miR-4797-5p
- hsa-miR-1236-3p
- hsa-miR-431-5p
- hsa-miR-6880-3p
- hsa-miR-129-5p
- hsa-miR-4778-3p
- hsa-miR-3124-3p
- hsa-miR-3120-5p
- hsa-miR-373-5p
- hsa-miR-4772-3p
- hsa-miR-1237-3p
- hsa-miR-8055
- hsa-miR-3183
- hsa-miR-4524a-3p
- hsa-miR-514b-5p
- hsa-miR-372-5p
- hsa-miR-138-1-3p
- hsa-miR-6833-3p
- hsa-miR-4723-3p
- hsa-miR-1304-3p
- hsa-miR-335-5p
- hsa-miR-6888-3p
- hsa-miR-371b-5p
- hsa-miR-6776-5p
- hsa-miR-6769b-3p
- hsa-miR-6886-3p
- hsa-miR-513c-5p
- hsa-miR-616-5p
- hsa-miR-4314
- hsa-miR-6515-3p
- hsa-miR-371a-5p
- hsa-miR-6890-3p
- hsa-miR-6740-3p
- hsa-miR-6879-3p
- hsa-miR-4659b-3p
- hsa-miR-6845-3p
- hsa-miR-6868-3p
- hsa-miR-6787-3p
- hsa-miR-1248
- hsa-miR-5007-5p
- hsa-miR-3182
